# MP_ABNORMAL_ADIPOSE_TISSUE_AMOUNT

Organism: Mus musculus
Source: MSigDB 2026.2.Mm, Mammalian Phenotype Ontology

more or less than the normal total amount of connective tissue composed of fat cells

Members (1095):
Kmt2b, Cav1, Col4a5, Dll1, Snap47, Hsf5, Myog, Nudt16l1, Eepd1, Esco1, Abcg5, Trim39, Uhrf2, Gemin4, Pds5b, Stmn2, Slurp1, Fndc9, Lrrc8c, Nos2, Ncor2, Shbg, Alpk2, Gmps, Lef1,
Cyb5r4, Rusc1, Cacna2d2, Tmem132a, Cyp17a1, Cdkn1b, Mark2, Tead1, Rhbdf1, Braf, Mtor, Fabp5, Swt1, Npy6r, Hdc, Grm1, Camsap3, Fancl, Chsy3, Cbl, Mep1a, Snrpn, Cnot4, Mpv17, Prox1,
Eomes, Micu3, Sirt3, Cnot6l, Ppm1l, Ghrhr, Il12rb1, Hdgfl3, Camk1d, Dclk2, Grik1, Timm50, Rspo1, Arnt2, Prlh, Rrbp1, Nsun2, Tom1l2, Nptn, Cacna1s, Shh, Pdzd8, Kdm3a, Cmtr2, Pals2,
Pik3c2a, Krt75, Atp5if1, Lrrn3, Gpr22, Id2, Vsig4, Hmgn1, Prob1, Cby1, Edrf1, Lep, Cdipt, Ltbp3, Rbl1, Cd14, Htr6, Vps25, Sox8, Dus1l, Arid5b, Mamld1, Pgf, Lpar1, Secisbp2l,
Coq2, Ercc2, Krtap17-1, Ppard, Cd300lg, Stau2, Ptpn2, Csmd3, Stat5b, Ins2, Zfp467, Dazap1, Tgfbr2, Adam12, Ubb, Ric8a, Samd1, Clpp, Tmprss15, Tulp3, Klf3, Bicral, Zmynd8, Ifrd2, Ly86,
Tnni2, Tbc1d1, Maf1, Apoc3, Bag3, Ehf, Rbm38, Usp31, Cmpk2, Padi3, Tmem108, Ccnd2, Otp, Arpc2, Clstn3, Sun1, Clrn2, Penk, Zfp202, Timm21, Pum2, Duoxa2, Taf5, Kazn, Erap1,
Eprs1, Fen1, Irag1, Cntnap5a, Slc20a2, Mmp20, Slc5a2, Fech, Hgsnat, Cep19, Fbf1, Ccdc122, Slc29a3, Dlg4, Ninj2, Ghsr, D630045J12Rik, Sfrp1, Kcne1, Sag, Vgf, Rab6b, Mindy2, Pds5a, Dnase1l2,
Dlgap4, Rad23b, Lcn2, Zeb1, Slc25a25, Itch, Phex, Glra1, Dbn1, Trp73, Ncoa6, Qrsl1, Thoc1, Amer1, Trim35, Cdkn1a, Aars1, Ncbp3, Cbx4, Samd4, Cux1, Rln3, Tle4, Safb2, Abcd3,
Gpr55, Arl10, Slc2a4, Pth1r, Ddx51, Ppp1r3a, Ube2j2, Tnik, Elmod1, Mocos, Acta1, Hook3, Tmco6, Bhmt, Vnn3, 4921536K21Rik, Lypd3, Cers6, Susd6, Lmna, Gabra2, Tmsb10, Slc51b, Col1a2, Kash5,
Pfkp, Preb, Pigf, Dmxl2, Gulp1, Ccdc92, Or4m1, Igf2bp2, Chd7, Nutm1, Angptl6, C9orf72, Polg, Prkab2, Fam20a, Tpgs2, Nup205, Pcx, Rimklb, Naa10, Npepps, Ccdc8, Bmal1, Edem1, Irak2,
Zbtb48, Prdm14, Epg5, Dcaf15, Galnt18, Cep250, Gnl1, Pkp1, Ythdc2, Sema4d, Crhr2, Zhx3, Slc40a1, Myc, E2f3, Skap1, Itprid2, Tcf20, Prkce, Dnmt3a, Tfap4, Rps9, Cdc27, Helq, Mrap2,
Col5a3, Reep1, Msi2, Usp33, Arhgap5, Nbea, Ghrl, Gip, Smad2, Psmb10, Dusp1, Adpgk, Igfbp3, Hexb, Rassf9, Ctdspl2, Foxc2, Mir129-2, Pfas, Bbs5, Prdm4, Chn1, Supt7l, Prlhr, Zmpste24,
Lst1, Col1a1, Pmel, Gm94, Cnot7, Steap4, Gpr26, Tmem161b, Letmd1, Cep112, Stk32c, Clic5, Pnpla7, Ckb, Ebf1, Tceal1, Npffr2, Npy5r, Opa3, Hadh, Ikbkg, Sgsh, Cideb, Dsg3, Tspan13,
Chad, Pitx1, Vil1, Phkb, Akt1, Hhatl, Agpat2, Atm, Angptl8, Kmt2e, Dcun1d3, Cep128, Alpl, Prpf31, Rnf10, Adprs, Runx3, M1ap, Mlxipl, Flnb, Krt71, Rcan1, Ccar2, Zbtb16, Lbr,
Mgme1, 2300002M23Rik, Gcgr, Pou3f2, Plcb4, Slc13a5, Gabrg3, Spg11, Nr1h4, Dnd1, Gpbar1, Usp13, Hsd11b1, Emc8, Gdf15, Trf, Nhlh2, Chst10, Grik4, Tmem72, Arid4b, Fadd, Acbd5, Minar2, Gamt,
Ypel4, Pon3, Tgfb1, Pdia6, Ptprd, Fcrl2, Rbpms2, Dhcr24, Il18, Acot13, Micu1, Ankrd26, P3h1, Vps13b, Zfp462, Osbpl3, Tkt, Ces5a, Sh3pxd2b, Myo6, Adrb3, Angptl4, Nipbl, Adipoq, Cyb5d1,
Cox7a2, Pde1a, Gsk3a, Plekhm1, Foxn4, Gng13, Ptpn11, Tub, Eif6, Slc12a2, Nmur2, Bscl2, Lman2, Myo15a, Sec23a, Gxylt2, Syne2, Kptn, Ppa1, Rdm1, Pfn1, Lin28a, Ostm1, Ercc1, Osmr,
Il11, Cxcl14, Ush1c, Sgms1, Nhp2, Gpr15, Orc1, Hspbap1, Pla2g1b, Gnl2, Mettl24, Nts, Ap1s2, Lingo2, Atp6v0a1, Tyk2, Usp15, Cdkn1c, Sergef, Pxk, Adcyap1, Dgat2, Il1r1, Agpat4, Leprot,
Lce1f, Ctf1, Terf2ip, Gpr65, Greb1l, Cebpb, Lmod3, Ppp2r5c, Slc2a6, Or12d17, Xxylt1, Idua, Mstn, Ptp4a2, Ssh2, Rgs5, Mchr1, Nr1d1, Clec2h, Gpld1, Trim10, Dock9, Ddit3, Fads1, Ccny,
Upb1, Uchl1, Smtn, Zfp92, C1qtnf2, Gzf1, Bcl2l11, Neb, Dync1i2, Adamts17, Cbx6, Rai1, Map2k2, Cystm1, Slc52a2, Nexmif, Cyp27b1, Lrrk1, Tns2, Fto, Gimap6, Gas2l2, Rrm2b, Dnajb4, Plac9,
Tcf7l2, Setd1a, Rab28, Plvap, Rps6ka3, Adrm1, Selenoh, Trpv1, Ncoa1, Ivl, Prep, Aadacl4, Sh3kbp1, Lgi1, Cnot3, Mtmr1, Eif1ad, Akap9, Gprc6a, Fst, Rwdd1, Phip, Atp8b1, Dlk1, Akr1b7,
Nos3, Spidr, Dpt, Acvr1c, Ube2j1, Pgbd5, Enam, Lefty1, Rsbn1, Htra2, Syk, Gnaz, Sel1l2, Npy1r, Phf6, Lgals3, Kansl1, Sst, Atl2, Esr2, Epb41l1, Lpo, Klf15, Arfip2, Trappc9,
Pstpip2, Rbm45, Dhx57, Slc6a19, Ace2, Smc3, Gabbr1, Telo2, Slc25a30, Hells, Neurl4, Exoc3, Ank2, Rarb, Mras, Ccl25, Depdc5, Agrp, Ogdh, Alg9, Csf2, Ghr, Tram1, Elp1, Asb2,
Kcnn1, Ppargc1b, Zdhhc13, F2, Pparg, Ntsr1, Rxfp4, Ccdc93, Htr4, Gpd2, Pam, Rasgrf1, Prdx3, Atrn, Phf20l1, Pck1, Kmt5b, Npr3, Efemp1, Prr5, Mark4, St18, Slc25a21, Crtc1, Pnn,
Fut4, Mmaa, Prkg1, Gsto1, Zfp469, Alms1, Ces1d, Myoz1, Rec8, Heca, Cpe, Hbs1l, Dmp1, Ldha, 2210408I21Rik, Twist2, Glp1r, Cd36, Sim1, Crybg1, Fos, Zfp746, Nox3, Umod, G0s2,
Pdss2, Skic8, Npy4r, Abhd8, Lepr, Ryr1, Cabp1, Mc3r, Pitx3, Hkdc1, Trim29, Adamts1, Epx, Tpgs1, Adgra1, Arhgap1, Lipe, Tox2, Ache, Bbs1, Ccdc198, Gpat3, Zdhhc19, Cpap, Pbx3,
Slc5a7, Psip1, Unc79, Dguok, Stim1, Tmtc2, Phyh, Alg8, Crebbp, Peli3, Cdh23, Mettl26, Slc25a15, Slc29a1, Rapgef3, Tmem9b, Clcnka, Sec24a, Nsd3, Iqcb1, Brd2, Miga2, Sertad2, Mturn, Rabl2,
Grm3, Smdt1, Mid1, Hacl1, Dipk1a, Lyplal1, Ppargc1a, Zfp629, Xdh, Cpt1c, Slc38a10, Emx1, Plin2, Mapk8, Hr, Mboat4, Lztfl1, Htr2b, AU040320, Wnt10a, Commd3, A430005L14Rik, Tat, Pak1, Wrn,
Hectd3, Cfap47, Kcnj11, Mlx, Tnks, Kctd7, Sox21, Adcy3, Med25, Bckdhb, Slc15a1, Bbs4, Gpr68, Anapc7, Fam163a, Gucy2c, Tm9sf1, Cartpt, Ifrd1, Eif4g1, Mylk4, Mfsd2a, Gm26330, Trex1, Rsu1,
Cyb561, Gna14, Usp38, Slc37a1, Gatm, Agt, Faf1, Mars2, Impact, Ncor1, Zfand5, Tenm4, Eif4h, Brca1, Tmem248, Vegfb, Dpp8, Dmd, Cebpz, Nucks1, Hat1, Serpine1, Anxa13, Mpv17l2, Slc25a24,
Selenok, Pcyox1l, Ncoa3, 4930447C04Rik, Htr1b, Tusc1, Mrps22, Cybc1, Arsj, Atp6v0b, Acot11, Rgs17, Snrk, Tmem260, Dkc1, Fgf21, Ube3a, F7, Rreb1, Cep89, Ube3c, Fastkd3, Foxj3, Lnpep, Cygb,
Scd1, Kl, Opa1, Cln6, Tatdn3, Epas1, Lyrm2, Tmem63c, Sptb, Cnr1, Trip13, Kiss1r, Ankrd9, Ffar4, Tmem129, Fgl1, E2f1, Rad18, Zfp36, Ide, Naxd, Herc1, Dnai2, Myl3, Gmds,
Gnrh1, Ghrh, Alg13, Ceacam2, Nrxn1, Trappc10, Slc30a7, Tspan9, Esr1, Ndufa10, Brms1l, Spart, Cfap161, Ccdc80, Gdf3, Adam32, Enox1, Ralgapa1, Mc2r, Ap4e1, Fzd3, Erlec1, Ptgr1, Txnip, Pfdn5,
Pcif1, Trim66, Chchd3, Mbd5, 1700008P02Rik, Hnf1a, Sqstm1, Drd3, Il31ra, Afap1l2, Camkmt, Mpzl3, Pias2, Agbl1, Pamr1, Rep15, Emc3, Trpa1, Bbs2, C3, Phf2, Clec3a, Klhdc2, Tnk1, Myh1,
Dennd5b, Tchp, Efr3b, Fam120a, Kcnab2, Ash1l, Khsrp, Nudt6, Ap1g1, Aspa, Gas7, Fbn1, Ewsr1, Aqp1, Plb1, Morrbid, Sod2, Topors, Lmln, Ubr1, Zcchc2, Izumo1r, Rrp36, Stag1, Kbtbd8,
Pycr2, Pfkm, Ppp1r11, Aktip, Tacr3, Cyp4x1, Borcs6, Mir378a, Stk10, Fndc3a, Gusb, Ahnak, Fmo3, Tk2, Fgf10, Scarb2, Adck2, Ufl1, Pdyn, Elmod2, Mc4r, Thra, Sra1, Ucp1, Gfi1b,
Mcm2, Prkar2b, Gtf2a1, Tmub1, Hsd17b1, Pcdh18, Plau, Prdm10, Taf7l, Ino80d, Pthlh, Ltbp1, Gngt2, Megf6, Cisd2, Hrh3, Tex261, Cand2, Camkk2, Sirt6, Stag3, Rnf43, 4930591A17Rik, Fshr, Lmod1,
Zmym2, Trafd1, Abhd16a, Dsg4, Gnas, Becn1, Rtkn, Gda, Fbxw10, Pnliprp1, Socs3, Rps2, Iqsec3, Abcg8, Eif4ebp1, Fabp3, Pyy, Aebp1, Enpp1, Mtfmt, Rras2, Gh, Pnpla2, Clcnkb, Wnt2,
Ttc7, Inpp5a, Gpsm1, Mcu, Polb, C1qtnf1, Sirt1, Zfp593, Smc6, a, Fyttd1, Ttbk1, Amacr, Prc1, Nadk, Ube4a, Tspoap1, Copb2, P2ry14, Cacna1c, Tlr5, Snn, Tial1, Jmjd4, Spn,
Pik3r1, Dynlrb2, Lipa, Aida, Pcsk1, Mllt3, Alkal2, Snap25, Lncenc1, Sik1, Gpr45, Cyp19a1, Cyp11b1, Elovl5, Sufu, Bub1b, Ptpn1, Syce2, Otud3, Stard13, Htr2c, Pex3, Tmem163, Nr2e1, Brs3,
Cibar1, Tars3, Ankrd10, Agl, Slc3a1, Shisa7, Acacb, Rgs4, Chrnb2, Insig1, Slc24a3, Eif2ak1, Grm5, Mpzl2, Baz2b, Sec61a1, Gt(ROSA)26Sor, Pomc, Cidec, Pde8a, Lrig1, Adipor1, Ydjc, Mir22, Insr,
Sik3, Osbpl11, G2e3, Oprm1, Sox18, Gdap2, Ror2, Cebpa, Angptl2, Pip4k2b, Tmeff2, Fmo5, Nans, Abca7, Trp53, Neil1, Rhobtb3, Adora2a, Znfx1, Sox9, Apmap, Irs1, Pkn1, Cdkal1, Dock7,
Kti12, Pttg1ip, Mcoln1, Lysmd1, Crtc3, Gtf2ird1, Irs2, Ark2n, Natd1, Vipr2, Aspm, B4galt1, Pigz, Snx11, Ech1, Plin1, Popdc1, Bckdk, Lncpint, Arv1, Scp2, Hs3st3a1, Nup62, Adamts16, Sirt7,
Zfp52, Arhgap21, Nbas, Phf20, Dnajc15, Mark3, Chd2, Eps15l1, Gkn2, Nqo1, Gpr82, Npy2r, Fam81b, Tfeb, Ccdc3, Hrh1, Entpd6, Dus2, Ssbp2, Whrn

Exact source: MP:0005452
